ZNF705B (zinc finger protein 705B)
Homo sapiens, ChEA3 tissue library, fibroblast

Content: genes co-expressed with the factor in samples of this tissue

Co-expressed genes (300):
AC136896.2, RP11-13L2.1, OR13Z2P, UBQLN1P1, TRBV22OR9-2, DEFT1P, SLC2AXP1, RBMX2P4, OR9P1P, OR10X1, RP11-321E2.5, ELOCP14, ELOCP7, RP11-575M4.1, FKBP4P8, IGHV7-56, RP11-1236K1.11, KSR1P1, XXYAC-YR12DB5.1, MTHFD2P3, RP11-375D13.1, CTD-2579N5.4, RP11-524L6.3, RP11-434D2.8, USP17L12,
RP11-507F16.1, RP11-703I16.2, RP11-1267H10.1, RP6-43L17.2, RAB9AP1, RAB9AP3, SNRPGP16, RP11-810F22.1, MTCO1P44, RP5-901A4.5, USP9YP27, RP11-359P18.5, RBMY2CP, RBMY2DP, OR10J2P, TRAJ4, RP11-598G2.1, AC005178.1, RBM22P7, CTD-2151A2.2, RP11-134C1.1, MTND6P1, RP1-91N13.1, RAB9AP2, RAB9AP5,
MTND4LP19, OR2AS2P, TSPY14P, IGKV2D-38, RP11-656A10.1, AC007967.2, KRTAP20-4, TSPY23P, RP11-373F14.1, RP11-373F14.2, IGKV2-10, AC005042.1, AC006499.9, AC007322.5, AC008622.1, AC008641.1, AC008746.10, AC010154.2, AC010518.3, AC011380.1, AC012363.1, AC015818.6, AC016734.1, AC017019.1, AC018902.1,
AC022210.1, AC026449.1, AC055866.1, AC063956.1, AC063956.2, AC069499.1, AC073130.2, AC087499.8, AC098784.1, AC104581.1, AC105009.1, AL135842.1, AL138751.1, AL158839.1, AL162426.1, AL356135.1, AP001888.1, CH17-184J24.3, CH17-184J24.4, CH17-184J24.5, CH17-212P11.6, CH17-220P3.1, CH17-220P3.2, CH17-220P3.3, CR759815.1,
CR847794.1, CT476828.1, CT476828.10, CT476828.12, CT476828.13, CT476828.14, CT476828.15, CT476828.16, CT476828.17, CT476828.18, CT476828.19, CT476828.2, CT476828.23, CT476828.24, CT476828.25, CT476828.3, CT476828.4, CT476828.6, CT476828.7, CT476828.8, CT476828.9, CTD-2057D4.2, CTD-3216D2.4, CYP3A137P, DASS-397D15.4,
DASS-397D15.5, DEFA1B, DUX4L12, FAM197Y1P, GS1-388B5.8, GU182339.6, GU182343.5, GU182352.6, GU182354.3, GU182354.5, GU182358.3, HCG19P, HLA-N, IGHD1-1, IGHD1-14, IGHD1-20, IGHD1-26, IGHD1-7, IGHD1OR15-1A, IGHD1OR15-1B, IGHD2-15, IGHD2-2, IGHD2-21, IGHD2-8, IGHD3-10,
IGHD3-16, IGHD3-22, IGHD3-3, IGHD3-9, IGHD3OR15-3A, IGHD3OR15-3B, IGHD4-11, IGHD4-17, IGHD4-23, IGHD4-4, IGHD4OR15-4A, IGHD4OR15-4B, IGHD5-12, IGHD5-18, IGHD5-24, IGHD5-5, IGHD5OR15-5A, IGHD5OR15-5B, IGHD6-13, IGHD6-19, IGHD6-25, IGHD6-6, IGHD7-27, IGHJ1, IGHJ1P,
IGHJ2, IGHJ6, IGHV1-14, IGHV1OR16-2, IGHV3-37, IGHV3-52, IGHV3-54, IGHV3-65, IGHVII-62-1, IGHVII-65-1, IGHVIII-11-1, IGHVIII-22-2, IGHVIII-5-2, IGKV2-36, IGKV2-38, IGKV2-4, IGKV3-34, KB-1582A10.2, KRT18P53, KRTAP19-11P, MAS1LP1, MICG, MRPS5P3, MTND1P1, NMTRS-TGA3-1,
OR2AQ1P, OR2T7, PRR20FP, RBMY2YP, RP1-197O17.3, RP1-66C13.2, RP11-1437A8.2, RP11-1437A8.7, RP11-145M9.2, RP11-147B8.3, RP11-157B13.10, RP11-168J5.2, RP11-23E10.5, RP11-23E10.7, RP11-324E6.8, RP11-32B5.4, RP11-366N18.5, RP11-395E19.5, RP11-417P24.1, RP11-432M8.4, RP11-467N20.8, RP11-468N14.3, RP11-468N14.8, RP11-483E23.10, RP11-483E23.12,
RP11-529J17.5, RP11-536P16.11, RP11-552E4.4, RP11-552J9.13, RP11-564H18.1, RP11-56L13.6, RP11-586K12.7, RP11-726G23.8, RP11-932O9.3, RP4-608O15.3, RP4-655C5.7, RP5-905H7.6, RP6-166C19.12, RP6-166C19.13, RP6-166C19.15, RP6-166C19.16, RP6-166C19.17, RP6-166C19.18, RP6-166C19.19, RP6-166C19.20, RP6-166C19.21, RP6-166C19.23, RPL41P1, SPDYE13, ELOCP13,
ELOCP35, TEX28P1, TEX28P2, TRBD1, TRBV8-1, TRDD1, TRDD2, TRDD3, TRDJ1, TRIM60P10Y, TRIM60P11Y, TSPY16P, TSPY25P, USP9YP17, USP9YP18, USP9YP24, USP9YP8, VN1R105P, WI2-1043J20.1, WI2-2221J1.1, XXBAC-BCX105G6.11, ZNF736P2Y, RP11-17E15.1, RP11-536P16.3, AC005176.3,
BPY2DP, HPRT1P3, MTCO1P56, RBMY2UP, RP11-139F9.1, RP11-317O24.3, RP11-340I6.11, RP11-344N17.13, RP11-42I10.3, RP11-790L1.3, RP11-812E19.12, RPS29P26, YWHAEP2, IGLJ7, IGHD2OR15-2A, IGHD2OR15-2B, RP11-284H12.1, RP11-762J3.1, GU182338.2, GU182360.3, IGHV7-34-1, RP11-363E6.1, USP9YP11, CDY2B, RP11-548K12.11
